Organism: Arabidopsis thaliana
Source: AGRIS AtRegNet (part 1 of 5)

DAP-seq targets, PMID 27203113 (13282):
RGL2, AT2G43871, AT2G25990, LPA1, AT3G29680, AT1G06070, AT2G42350, AT4G09870, BZIP53, AT4G12500, AT1G11470, AT2G19390, AT5G14710, AT3G50160, AT1G11730, AT3G54390, AT5G01700, MC4, AT3G59630, AT2G14910, AT3G43240, AGL24, PTAC12, AT3G07250, AT4G24550,
NPX1, UBP1B, AT1G12665, AT4G11845, SYP42, AT2G04580, AT5G60570, AT4G14190, AT1G62870, AT4G29950, ABCB23, DREB26, AT5G06265, AT2G36210, APC2, NF-YC3, AT1G53710, SK 11, AT2G15110, ASD1, LOG6, AT3G31909, AT5G14520, AT1G49580, GLP8,
AT1G76600, AT1G28070, AT2G34910, AT3G23690, WRKY26, TBL35, AT1G66060, AT1G16858, GLR2.6, AT5G56980, AT1G58410, AT3G20620, KUP6, AT5G07505, RAD5, AT2G10253, AT1G17860, GLU1, AT1G44542, AT2G25590, AT4G04426, ALY4, AT5G17930, GSR 1, AT2G20030,
scpl21, AT5G20050, AT3G01230, SAUR36, AT1G33607, CIP111, AT5G01980, NRPB3, AT1G30680, AT2G41620, WRKY29, AT1G70430, HCEF1, AT1G16760, AT4G35710, scpl48, AT1G28510, SULTR3;5, AT3G45420, AT1G30800, AT2G23330, AT5G24220, AT2G03960, MIF1, AT3G57480,
AT4G17010, FYPP1, AT4G13050, AT4G16190, AT1G18680, AT5G16980, AT3G46260, AT5G40680, SSP4b, AT5G12260, MCM5, AT3G47560, AT3G17460, AT5G23575, AT1G30870, AT4G12065, GBF1, AT5G17340, AT3G21940, AT3G10020, YSL7, AT1G24650, AT3G47380, AT1G70590, AT3G43840,
AT5G14330, AT2G19410, AT5G44530, AT5G26770, SUS1, AT3G24580, AT1G61770, CAP1, NAC6, AT3G25720, AT5G47050, AT5G13825, AT2G38790, AT4G02370, AT1G73325, AT3G45400, AT5G43400, HB16, LCR71, AT2G33350, AT1G22180, AT5G38160, PGR3, AT5G38393, PAO1,
LAC17, AT2G17525, PMT5, ZAT6, AT1G12070, AT4G11580, AT5G08660, AT1G23000, AT4G17240, ATAF1, AT3G26445, AT1G27690, AT5G38850, AT2G07410, AT3G48205, AT5G05025, AT5G42930, AT1G22040, AT3G27230, AT2G37500, AT3G02370, AT4G04392, AT5G66330, AT4G22390, AT3G63270,
AT4G10780, AT2G36402, GXM3, AT3G11130, AT1G75870, AT1G24267, LACS7, AT5G28288, AT4G37220, AT5G35777, AT3G59230, AT1G15870, AT3G58820, AT4G36470, AT4G38660, AT1G09995, AT1G51355, TTA1, AT2G28310, MYB119, AT4G03460, AT5G46520, ACA4, AT1G30390, RGF7,
EIN3, AT3G15935, AT3G25810, AT1G61420, AT4G08360, APY2, AT3G61770, AT2G26440, AT4G18060, ARK3, PRD1, AT1G15810, AT4G28000, KP1, AT2G37140, AT5G38210, AT3G56210, BEH3, YSL1, AT5G56730, AT5G41980, AT3G41761, AT2G44210, CPK7, AT2G47950,
AT1G06710, AT2G16840, MLO12, AT1G31274, AT1G11592, UGT74F2, TLP9, EXO70H7, AT5G26250, AGL105, AT5G11250, SCRL12, ETG1, AT3G07320, TIM, ARL, HA11, AT2G31625, LCR24, RHA1, EMB2423, AT2G19090, AT4G14840, CAX2, AT3G59765,
ACBP3, AT5G42290, AT1G72855, CCR2, AT4G37553, AT4G32700, AT4G34588, AT3G14205, UKL3, AT4G23915, AT1G31163, ATN1, DFL2, AT1G15480, JAL34, AT1G32730, AT5G28280, CAD1, TIC110, AT3G61270, AT2G41342, AT5G28545, AT3G20650, CSLC6, AT1G55590,
AT3G09720, NAR1, NRT2.6, AT1G11482, AT1G04390, ZYP1b, HAM4, AT5G37610, AT1G17500, ENODL5, AT2G44500, AT5G56560, PEN2, PTB3, AT5G30380, NS1, AT2G34670, AT2G40250, AT1G68940, BGLU42, CM3, PEX11C, HKT1, AT5G47390, AT4G31000,
CTF18, AT2G40400, AT5G05310, SLAH4, GH9B10, PR1, PMP22, AT2G37975, AT1G12600, AT2G38920, ABCB20, AT1G78500, AT5G02670, QWRF9, AT4G01960, AAE5, AT4G35170, AT5G41590, NHX5, EXO70E1, BGLU17, AT4G36150, AT5G43175, HY5, AT1G54320,
AT1G09250, CYP705A8, AT1G70630, AT1G62120, AT4G07510, ASE1, AT5G22545, AT5G25860, CYP71B36, AT3G57570, AT3G26490, EB1C, AT1G60900, AT3G45330, AT4G30380, AT4G21215, AT4G14280, AT3G15420, AT2G04100, AT4G00752, SBP2, DMR6, CYP705A23, AT1G30930, AT3G12650,
AT2G34300, AT1G35350, AT4G22214, SCE1, AT3G48490, CEF, LOX5, AT1G10040, AT1G54890, AT5G17780, AT2G13623, AT4G22020, AT2G21390, AT5G24190, AT4G33080, AT2G41120, cwINV4, AT1G78530, AT1G15250, AT4G33467, AT1G72125, LAF1, AT1G43580, EMB2758, HR4,
AT3G33070, AT1G65120, SK7, AT3G10780, CSLC5, TPR15, AT2G19050, UVR3, AT5G51520, AT3G13820, AT4G38370, AT2G05340, AT5G13950, TTA2, GRF10, DPD1, ADF5, CNGC9, AT1G01471, AT2G13851, AT4G11170, AT1G01490, NUDT3, UBC20, CIPK5,
FRO3, AT2G17740, LUH, GPX8, AILP1, UVR8, AT5G48440, AT2G46455, AT4G31150, AT3G56500, ATCS, BRD4, LOG5, AT4G01870, CYP96A13, CYP71B3, cpHsc70-2, AT4G00200, AT2G18820, AT3G26510, AT1G22790, NRPC2, AT5G62720, AT1G10705, AT2G37320,
ABR1, HO3, AT1G15090, AT2G46380, UMAMIT13, AT5G42700, APE1, AT1G69020, AT1G12010, AT4G14390, BAG2, MUM4, AT4G18930, AT5G25070, AT1G11060, SIB1, NEDD1, AT1G50000, AT2G18910, AT5G53910, AT1G35700, BAP2, AT5G14860, AT2G45434, AT5G24260,
AT4G10860, FTSH1, RNR1, NPG1, ASPG1, MYB108, ATPMEPCRC, AT1G02160, AT1G74070, AT4G32265, FAS4, AUD1, VHA-E3, AT1G22540, AT3G57760, AT5G08680, AT2G40820, SCRL1, PID2, CBL5, AT5G35460, PSAL, AT3G49190, NAC004, AT2G01990,
AT4G20160, AT5G57535, IDH1, AT5G26710, CPK29, PERK14, AT4G15080, AT1G28190, AT1G51970, GLL22, DCP1, HB-8, LBD40, AT4G09560, AT5G50220, AT3G14067, ATRER1C1, RAB8C, AT5G19850, AT1G18090, AT1G21580, MYB28, AT3G30733, AHP4, emb1417,
AT1G42160, MIR173, AT1G48690, AT3G04990, SETH5, RLK, AT3G62780, AT5G57000, AT3G53342, AT1G29195, AT5G06740, AT2G17556, AT1G18700, RKD4, AT5G08480, AT1G15930, AT2G19806, AT4G12290, SHV3, AT2G36480, AT5G35560, LBD16, AT5G19860, LCR35, AT1G72130,
OLI2, AT1G60180, PEL1, AT4G22650, AT2G16190, CUL1, SPP1, LBD13, AT3G57450, AT1G76994, AT3G19880, AT5G42210, AT4G33310, AK-HSDH II, AT5G11325, SCPL43, AT4G06609, GAD2, SS3, AT5G27800, AT3G54200, AT1G44760, LCR34, AT1G62890, AT5G25970,
AT4G08953, AT1G52380, AT4G11200, SEC22, AT1G17300, AT2G47210, AT4G33810, AT5G38300, XIC, AT1G51805, AT4G11410, CPK5, AT1G35537, AT5G39990, AT4G00500, AT1G52910, ML5, AT2G38465, LpxK, AT4G03300, AT4G00920, AT1G61105, AT3G49960, AT1G30290, AT1G47300,
EMB3144, GC6, POLD4, RMA2, AT2G18570, AT5G24450, AT1G27180, SIS3, PANK2, AT2G32130, AT3G15310, MYB61, AT1G32375, AT4G00530, AT3G43690, AT1G61470, MAC5A, ACA8, AT1G06790, AT4G31460, AT1G73850, AT5G46940, AT4G16195, AT2G20330, ERD2,
AT1G07200, ERL2, AT5G45430, AT4G31985, UBQ7, GDPD4, AT5G01445, ABI3, CYP71A14, AT4G24160, AT5G58530, AT2G39110, AT3G19780, AT1G50575, RGL3, AT5G66060, c-NAD-MDH1, AT1G74150, AT3G46280, AT2G03850, AT1G13490, AT2G19290, AT5G57460, SKdZeta, AT5G57710,
AT2G19920, AT3G04181, SE, AT1G54410, AT1G26620, RecQl3, BIN4, AT3G22160, AT3G23600, AT5G55570, AT1G51890, EXPA19, NAC020, AT2G34060, AT4G36180, AT3G02100, AT1G68585, AT1G62095, AT5G52410, ATE2F2, SFP1, AT5G53830, DTA2, AT2G40990, AT3G30216,
AT3G45440, ANNAT3, AT2G34190, PUB29, AT4G13160, AT2G39270, AT1G03670, YDA, AT3G46680, AT3G15115, AT2G13128, TMKL1, AT3G11560, GRI, AT5G20165, AT2G28440, GRL, AT5G17960, ABCG41, AT2G32295, AT4G23500, AT2G22122, AT3G44060, AT2G18830, AT5G21080,
AT4G12060, AT2G33970, EIF3C, AT1G80000, AT2G21080, HVA22J, PDE135, AT1G07160, HB24, AT4G39610, AT5G63700, AT1G80520, CAMBP25, AT4G27480, AT3G43020, AT5G39995, AT1G17400, AT4G00238, UMAMIT1, AT5G22355, AT3G58050, AT4G37710, AT3G04980, AP3, AT5G54860,
CLE19, NAC101, AT1G11330, AT4G31810, RAB7B, AT1G51230, AT5G51180, MTHFR1, MKK4, AT3G46730, AT3G25510, FAF2, AGL31, AT5G28823, AT3G54210, GLR2.3, ATO, J3, SERAT2;1, AT3G10250, AT1G74490, MYB93, ER, PMEAMT, BRXL4,
AT5G09462, AT2G27395, CUL3, CRK23, AT3G06665, AT2G35050, GATA13, DCL2, AAP1, MTM1, AT5G64550, AT4G08145, AT2G21380, AT3G14160, AT5G32850, AT1G27170, CKX4, AT2G07155, PI4K GAMMA 7, CINV1, SCRL9, BCCP2, AT1G01180, AT5G32460, AT1G35660,
AT2G37050, AT5G19420, ATPQ, AT4G19900, ZIP7, AT3G20150, BAC2, RUP2, AT5G33438, AT1G78850, AT1G21140, IQD1, HB53, TAS3, AT1G22800, AT2G01580, AT3G10180, AT3G51120, AT5G61540, AT1G10580, TAF4, AT5G27220, AT5G53050, IPK1, AT1G11320,
MGT5, CAN, AT4G31960, AT3G56740, AT2G30620, AT1G29360, AT4G20390, AT3G62180, AT3G44205, AT1G70770, AT5G10605, AT5G45310, RFC1, AT3G01331, AT1G45242, AT3G19390, ALDH2C4, VHA-A3, AT2G46560, AT1G13680, ILL5, CSTF77, AT5G16900, PGP1, AT5G18420,
LSU4, MAF4, HBT, AT1G65295, AT4G01740, AT3G26020, SAP, AT4G30060, AT3G62140, AT2G26730, CSN6B, AT3G29034, AT1G47530, RBP-DR1, AT1G61620, IRE1A, ACI1, ACA10, SUC8, ATMIN7, MAPKKK6, AT1G51350, AT5G14980, AT5G12300, AT2G29150,
ARF17, AT5G39090, CDT1B, TBL24, HDA05, PFA-DSP2, AT2G26840, XI-I, AT5G43100, AT1G74680, LIF2, AT4G35670, AT2G12500, AT3G53770, POR, AT1G16640, HR2, AT2G23230, AT1G66860, WHY3, NAC083, AT4G25610, AT3G04840, AT1G28740, AT2G12290,
XPO1B, AT5G38230, AT5G34880, AT3G32925, BG_PPAP, TAS1C, ACA11, AT3G12502, AT3G08910, AT3G03130, ML1, FAH1, RKF3, AT5G17795, DMP2, AT5G25170, AGP20, AT2G18980, NDB4, scpl16, TET5, AT3G01202, AT3G58940, AT2G06770, PGSIP2,
AT1G60460, AT2G46494, KING1, AT2G33855, AT2G41225, UCC2, AT3G61950, XTH2, GSR2, AT5G38710, AT3G07000, DMP1, AT5G53080, AT5G44660, AT2G34150, AT4G16563, AT1G63960, GLR1.3, LAC5, AT1G10890, AT3G09440, AT1G44608, EIF4E, ckl10, AT1G77790,
AT5G32520, AT4G39060, MIR858a, AT4G11190, MKK8, AT3G06340, NBR1, AT3G46470, ABCB7, AT4G26880, AT3G51075, AT2G07400, AT3G18150, NAC038, AT3G63020, UGT87A2, AT3G52470, AT3G09570, AT1G45063, AT3G57630, SNF7.2, RD22, UGT73B5, HB18, AT5G66490,
AT3G06000, AT2G25185, AT5G58280, ABCA4, AIRP2, AT5G33432, AT2G46915, SIP1A, AT3G57990, AT5G32925, CYP71B24, RKP, SDN2, FASS, AT1G27890, BRCA1, GPX5, MGT4, CBSX4, AT3G29240, AT3G16700, AT5G43830, HCAR, AT4G12270, ALF5,
AT4G10450, AT1G18070, HOL3, GL2, AT1G16660, DG1, AT1G63580, NAC001, AT5G03610, TLP7, GATA16, AT5G18500, AT1G13820, AT1G59675, AT3G60150, AT5G26600, HSD3, CIPK12, AT1G33880, AT1G34320, AT3G32195, AT1G23440, AT4G33985, AT1G15830, AT3G55160,
AT1G60095, AT4G17020, AT4G12870, AT1G32030, ADF11, AT1G63280, AT2G17060, NUDT6, VSP1, AT5G42250, SK18, AlaAT1, TIC, SOFL1, AT1G14688, UCP2, AT5G49770, AT5G48835, AT1G78750, ENP, OCT5, AT3G50200, AT4G20250, AT4G21780, REV3,
AT1G78460, RPN8A, HVA22E, AT1G14200, AT1G15885, RPP5, FRO5, FTIP1, AT5G04000, AT1G10120, AT2G16870, AT2G22942, GAPA, SS2, GIL1, CAM3, PFD3, AT3G19320, GMI1, AT4G02030, HSI2, AT4G04680, LCR64, AT1G07190, CYP82C2,
AT4G13442, AT3G46340, HAC1, DGK1, AT3G05900, AT3G52535, AT2G15880, AT3G09925, CCR3, GDI1, AT2G45750, DWF1, AT3G48195, AT5G54170, SPDS2, AT5G19270, IDD1, AT1G64142, MIOX2, PAE1, EFE, AT2G01310, ALY2, AT2G22610, CSLD6,
ATCHX5, AT1G47655, BETA-OHASE 2, TH7, AT2G02061, AT5G39350, AT3G11600, AT3G07580, CYP724A1, GRX480, AT5G55056, STP1, AT1G13310, MRL1, AKINBETA1, SD2-5, LON1, AT1G55100, PUP7, AT1G55770, AT5G03140, COPT5, AT4G35733, AT1G66130, AT5G44230,
AT1G15890, AT1G05250, SCL3, AT3G04220, AT1G16670, CKX2, AT5G59670, emb1027, GRP3S, AT2G35360, AT1G30720, EMB2788, AT1G33860, NCED2, PRMT11, PARVUS, MIZ1, LSU3, MRH6, AT4G32000, MEE26, NAC061, AT5G07760, MTO1, AT5G11550,
ACYB-2, EIN2, AT4G12980, AT1G21960, AT2G03130, AT4G00955, AT1G15015, AT4G19645, AT1G77530, CYP96A3, PSBW, AT3G52530, AT2G15765, AT5G35540, CRK32, EDA6, ATAF2, SHN2, MYB113, TRX5, AT3G22070, ABCG24, AT1G71870, AT4G03113, AT5G66590,
AT5G50330, AT3G01190, AT1G26930, BEE1, SP1L3, AT3G17260, CRF3, AT1G14970, NAC073, PME38, AT3G33187, AT5G35240, RPE, AT1G09645, AT5G07360, ARF21, AT2G34480, APK, AT2G33410, AT1G42420, AT5G66890, XTH6, AT2G27320, AT4G34380, PUP18,
AT5G08630, RR18, AT2G45412, LTPG1, AT3G58196, MYB109, AT3G23171, AT5G41265, AT1G62660, AT4G32350, AT4G18840, AT3G06780, YSL2, AT2G39040, KPL, AT3G28570, MYB4, BBX14, AT3G14470, TCP20, AT3G02880, AT2G34250, AT1G02270, AT4G33180, NUDT17,
AT5G67000, CPK30, AT1G69860, AT4G38540, AT1G78865, SPS1F, AT3G54240, AT4G37620, AT4G01180, AT5G54460, AT3G19085, AT2G34400, TAT7, AT4G07806, AT3G28690, AT4G36980, AT1G51920, AT5G63168, AT5G28310, AT1G56415, AT1G61660, HAI1, AT5G25470, AT2G01060, PAH2,
XGD1, NAC046, AT5G55855, RD26, AT1G34680, p24beta2, AT4G16200, AT4G18596, ATPC1, AT2G22620, AT2G13170, TCL1, AT5G45520, AT1G37037, ACLA-3, EXPA10, AT4G02800, AT5G65305, GF14 PHI, AT2G05640, KAPP, AT3G28490, ASY2, AT3G62510, UMAMIT36,
AT5G18840, AT5G26805, AT1G77420, AT3G63380, OFP5, AT3G12981, AT2G16250, TCH4, AT1G06640, AT3G30281, MLO14, AT4G08630, RLP28, AFB2, MEE55, AT5G53486, AT2G14790, AT3G12100, AT4G04985, CYP81D8, AT3G13430, SHB, AT3G05675, AT5G01732, AT3G47580,
AT4G16750, KCS6, CAS1, EMB2654, AT5G16210, AT3G48400, OXP1, AT2G47630, AT1G77220, CLC-C, AAP4, ACS1, AT1G66800, AT3G55840, AT3G52490, AT1G30757, AT1G28007, AT2G46620, PP2-A14, AT4G08960, AT3G30710, AT2G20400, AT5G51670, AT2G32150, RLP36,
AtIPCS2, AT4G14805, RLP29, AT2G28970, AT1G75210, AT3G01323, AT4G31200, CIP7, AT4G26040, AT1G66870, CLE18, AT1G76980, AT5G07040, IAR1, AT4G25800, UGT80B1, AT2G26360, AT2G20320, OASC, AT5G17730, BT1, OPT4, AT5G50140, CRL2, HWI1,
RPT3, AT1G49290, MYB24, AT4G15150, HCF153, AT1G60380, AT4G03200, ABCB18, AT1G76892, AT2G33435, TPST, AT3G43820, PPC3, ROL5, AT1G12500, AT1G06890, AT2G27720, AT3G12390, AT1G56460, AT1G30750, AT3G56760, CYP705A21, AT5G59610, LBD22, AT3G11300,
AT4G04925, AT4G39790, AT1G66440, chr31, PDE337, AT3G51280, LCR17, LSH10, AT1G45160, AT1G29370, AT1G52540, AT1G27285, AT2G43690, SBE2.2, AT2G13469, TBL28, SnRK1.3, AT5G26970, CYP71A21, AT3G02242, HEME1, AT5G17140, KIN2, SYP131, AT3G52500,
WIP1, AT1G33590, TSD2, ABCG12, AT5G51500, STT3B, AT5G56745, AT3G29630, ARGOS, AT1G09520, AT5G26700, AT1G36622, NAC005, AT1G49100, AT3G58200, AT1G32390, AT3G15600, CGR3, AT2G46735, AHG2, ACC1, AT5G54300, AT1G63480, TRY, AT4G27810,
AT2G18420, AT3G45260, AT3G50730, AT1G58390, AT1G75600, AT1G80130, AT1G54217, AT3G61610, AGO7, HOG1, AT1G50450, AT2G21460, JAL31, AT1G17080, RABE1c, AT4G35750, AT5G44920, AT2G35658, AT3G59730, AT3G21320, PG2, AT3G47610, ARF6, B120, AT5G51270,
GolS4, BGAL3, AT2G44340, AT2G43220, G6PD6, AT5G27020, RPL23AA, AUR3, WAKL1, VGT1, ALDH6B2, AT5G22070, DOX1, AT5G63370, AT1G77260, AT1G18540, AT2G26695, AT5G42830, AT2G33847, PER4, AT1G16650, AT4G15160, APS3, AT5G14210, OMT1,
BGLU45, AT1G43150, AT1G77520, PP2-B5, CYP715A1, RBCS1B, AT2G28090, AT1G12230, DRP4A, AT1G28580, GR1, FUC1, Hop3, AT5G18610, AT2G23910, ATL5, AT5G01260, AT5G18220, EXPA6, AT4G27052, AT1G78840, CRCK2, AT1G63130, AT3G43431, EXT13,
AT1G28140, TRM24, LHCB3, AT5G41100, AT5G06470, AT3G25590, AT1G54550, AT2G02060, AT5G17360, AT1G15640, ATRER1A, EMB2766, MYB45, ABCC6, AT4G03380, REM22, UMAMIT4, OWL1, AT4G15070, AT2G37660, AT4G01880, PAA1, AT5G64395, AT2G37910, AT4G27360,
AT4G27450, AT4G35070, AT1G02670, HDG9, AT5G36930, PRMT4A, NOGC1, AT3G26240, GR-RBP5, HSFB3, AT5G35736, AT1G66245, AT2G31100, AT5G52800, AT5G10210, AT3G50340, AT1G70450, AT2G23360, AT2G12400, AT5G10820, AT4G16810, MIPS1, YSL5, AT4G31630, AT5G13655,
AT5G51410, AT1G61353, NIA1, AT5G51620, AT4G09644, AT2G31710, Kin3, AT2G32580, AT4G00005, AT5G48130, AT5G64220, AT3G29768, AT1G16770, NIT3, RTFL11, AT5G02950, VGDH1, AT4G10530, MAP1A, AT3G46750, AT3G52860, AT1G73875, AT1G63570, AT3G09320, AT1G16445,
AT2G32179, DET2, AT2G17320, AT5G61710, AT3G01960, ROPGEF5, ADR1-L1, AT1G53645, AT3G60380, EDA18, AT3G09405, AT1G01830, AT5G29030, SOT12, AT5G11850, AT4G28088, BFT, GRP2B, GDH2, AT2G26470, AT1G68650, AT1G68552, AT2G18740, AT1G34330, AT4G08490,
TOC64-III, AGL71, AT5G45580, AT1G06120, HON5, SMT3, ARCK1, DIR6, AT1G33320, TOR, AT2G29310, WAK4, AT4G39870, AT5G38275, AT5G42640, Tic32-IVa, HB34, RBOHD, AT1G01300, AT5G20670, AT3G15410, AT3G25990, AT2G30985, AT3G55070, AT3G62990,
AT3G10195, AT5G13830, BGLU24, AT2G28605, AT4G25160, AT3G54520, AT5G20790, IPP2, emb2734, AT5G56610, AT4G00880, GLIP7, SDH7, MES15, AT2G28085, PSB29, AT3G01380, AT3G43540, AT1G02380, AT5G06790, AT4G16220, AT1G27470, AT4G27050, MO1, AT2G18917,
AT1G47640, AT5G12410, AT3G18360, RNS2, AT5G52965, PDAT, AT1G65870, AT1G53120, SCL13, AT3G15920, UTr7, AT3G15140, ERF3, AT1G15757, RS31, ZFP1, AT5G48460, AT1G10820, AT5G02240, AT4G29450, AT3G05727, AT2G36970, AT3G44700, GRP17, ACR3,
AT5G57230, AT3G10470, AT1G67050, AT1G10745, WAKL4, AT3G16840, AT3G01400, AT5G26110, AT5G10760, AT1G29980, AT2G45540, CHX6A, EGL3, AT5G10890, AT1G59790, BPS1, PTAC17, BRG2, AT5G58595, AT2G36885, SPS2, AT1G16250, AT5G16567, PIL5, AT5G36860,
AT5G64401, AT4G00070, AT5G60548, RTV1, AT5G39770, ZTL, AT1G03910, AT5G65990, AT2G41440, WOX1, TBL42, SUS2, ABCB12, AT3G43352, MYB98, AT3G63095, RPK1, AT3G51620, CB5-C, CAT1, MIR172c, AT5G23600, RST1, CYCA1;1, NF-YB11,
AT4G08395, AGO2, NdhS, PAPS3, NAC086, UGT72B3, AT2G17000, RALFL22, CRCK1, AT3G54802, VPS2.3, AFB5, AT1G08910, PSF1, AGL57, AT5G04840, AT3G46950, AT5G18360, AT5G07260, AT5G24760, AT5G44860, AT1G53610, GAE1, VPS28-2, AT1G23330,
AT5G37470, AT4G39530, ACS5, AT1G59950, AT1G20795, ckl4, AT1G14170, TH1, AT4G06692, TKI1, PA2, AT3G18779, AT5G13890, AT3G30582, ECT5, AT3G62330, MCT1, AT1G52050, AT5G35607, AT5G09430, RIC5, AT3G50665, MYB63, AT3G15640, SPK1,
AT5G02090, AT3G24180, TRM8, HAK5, AT4G19720, MUM2, ATBFRUCT1, AT1G63230, AT1G12380, SHM4, AT5G48770, AT2G22660, AT1G80850, AT3G61198, AT1G73430, E12A11, AT1G31130, STZ, AT1G27090, LSH6, GAE6, AT4G04730, WAKL5, RTFL6, GDH3,
CDA1, AT3G06950, MSL3, AT3G04850, AT5G65580, RPSAb, PSK6, AT3G05640, PEX6, RWP1, AT3G42780, AT1G13940, AT5G27700, AT5G24600, AT2G44780, AT3G15630, HUB1, AT1G53163, AT1G66310, CIPK13, CYCJ18, CID10, AT1G18910, CPK26, PRP1,
AT2G23450, LRL2, AT4G22640, AT5G63690, UCNL, AT3G58520, AT2G10260, SUMO3, AT1G67060, AT5G61880, FPS1, LECRKA4.3, CAX1, AT1G17230, AT1G32928, AT2G26370, AT5G27037, AT1G23560, AT2G09994, UBC33, AT1G12800, AT3G22415, AT4G06676, AT5G52030, FTSH11,
LEA7, AT3G44280, AT2G31700, AT3G19660, AT4G27790, CYCD4;1, AT1G20100, MYB46, ATL15, AT1G48680, AT4G27120, AT4G00905, AT2G44581, AT3G59780, CYCD4;2, VEL1, AT4G05250, AT2G03110, GH3.4, AT3G13310, AT5G39533, MPK6, HAM3, GPAT1, TSBtype2,
AT4G28240, AT5G03700, PSK3, AT4G32920, CRK28, PIP5K2, ACLA-1, AT5G41740, AT5G24810, AT1G30910, AT1G44920, AT3G30724, AT3G13228, NRP1, PEPC1, AT4G27875, AT5G43450, AT1G77890, AT4G32100, ILL2, GAI, IQD26, CYP72C1, AT5G07800, AT3G55870,
AT2G31425, AT5G61040, CLE41, AT5G17630, AT4G22810, AT1G73340, SEU, ZAR1, AT4G12790, AT5G58900, AT4G27654, AT4G10955, WIT1, TRM15, AT2G40205, CYP72A7, AT5G09370, AT4G31430, AT4G09530, AT3G32435, AT3G29120, AT5G10110, AT1G49050, CCOAMT, AT1G07485,
AT5G17830, AT5G42955, FACT, AT1G11112, AT5G43390, AT4G00780, WRR4, PRS2, LOG3, URH1, AT1G62090, AT1G33360, AT3G51660, AT5G60320, AT4G23460, AT2G05970, AT2G11330, AT5G44680, AT2G40955, AT3G30840, AT1G69150, TCP24, AT5G43196, PDF1, SOBIR1,
DPE1, AT5G59640, AT3G21960, AT1G58280, AT3G45620, AT5G17100, AT4G29790, UCN, ABCI17, MEI1, AT5G66420, MIR395f, SIZ1, AT2G39410, AT5G44875, AT4G06700, AT2G27280, HAT22, SRO1, AT1G30755, EOL1, AT1G08315, AT4G21865, SUR1, AIR9,
NOL, AT3G01810, AT4G10930, AT2G13180, AT5G28600, RR1, AT2G21860, RPS5, NRPB10, AT1G10865, POK2, AT1G04425, SAT32, AT1G68907, AT5G48657, TRFL2, AT5G35160, AT1G67580, SUT4, AT4G37900, AT1G55915, AT3G21340, GA20OX5, GRF2, AT4G27280,
AT3G43521, AT3G30838, AT5G41380, MAG2, AT1G04645, AT3G62200, AT5G53940, AT2G29065, GASA5, AT2G43250, ZPR4, AT5G35735, AT5G39000, WRKY62, AT5G51300, AT1G77122, AT4G37100, LTP, WNK8, AT4G14060, SWA1, BIP2, PRP4, AT3G22030, AT5G09670,
AT5G06930, GSA1, RIPK, AT2G13665, AT3G03680, PRA1.B1, AT4G15720, emb2386, NUDT18, AT4G13992, AT4G36210, AT3G52710, AT4G24420, GSTF2, CYCA2;3, AT3G48080, MAKR5, AT1G05550, AT4G21323, PERK9, UGT84A2, SPL, AT5G28660, AT3G15650, AT1G30350,
AT2G39670, CKL13, AT3G45190, AT3G05350, GDH1, AT1G18360, TRM21, AT2G25480, BTS, AT5G67090, UBQ4, AT2G35580, AT3G09960, AT3G53250, AT1G05960, AT4G29440, AT5G66220, MAPKKK19, AT3G56370, AT1G28980, AT3G03160, AT5G60615, CWINV5, bZIP23, CAC2,
AT2G27940, UBP16, AT5G43030, cICDH, BSU1, AT4G21920, AT3G14170, AT4G28930, HERK1, AT3G24005, AT3G27950, AT2G28750, AT5G05330, AT4G10110, AT3G19400, AT5G62200, AT3G50123, AT1G48625, CXIP2, AT5G59305, AT3G13650, BGLU25, AT5G52080, SWEETIE, AT2G37540,
CB5-A, AT5G67630, AT1G63770, PH1, AT3G45770, AT2G31790, STO, AT2G22180, ARP2, AT5G07150, AT2G30660, AT2G25500, AT1G23950, AT4G06658, SWEET3, AT2G07550, AT1G69610, AT3G30410, UGE3, AT5G25040, RFL1, AT4G34412, AT2G36650, AT4G37830, MIR319a,
AT1G80831, CYP81D7, TCP8, ADF8, AHL20, EMB2813, AT2G27080, AT3G07920, FLS2, AT3G10760, AT4G05590, AT5G62570, AT3G28865, CML37, PCAP1, HCF101, TRM30, AT5G18661, AT4G19925, AT2G46780, AT2G21010, AT1G27620, PSK4, AT2G01240, AT1G50130,
AT5G38340, AT3G19800, AT5G41960, ARC3, CLE12, ERD6, AT3G23360, AT4G27852, AT1G33475, HDG7, GRP-3, AT5G22690, AT4G39952, SEH1H, AT2G15160, AT4G23090, EIF4A-2, AT3G60940, AT4G02660, AT5G25200, ALD1, PGSIP1, AT4G29548, DSEL, BHLH101,
AT1G03580, AT5G05140, AT5G66950, RALFL21, GRF7, AT5G15520, AGL82, AT5G47790, AT2G20590, AT5G18320, AT1G70400, AT5G01734, MYA1, AT2G11910, AT2G02660, AT2G33793, AT5G33382, scpl40, EMB3147, AT3G30430, SDG21, AT4G31410, COP1, PGSIP4, VIP4,
AT2G20921, AT1G78780, RLP6, UPL4, MORF4, AT1G11050, AT2G02210, RNR2A, LTP3, AT1G73200, AT1G21300, AT3G28950, PRMT10, AT1G52950, AT3G58370, AT4G39380, AT2G38740, AT5G38100, TES, AT1G32760, QQT1, AT1G03040, VHA-A, PMEI1, MAPKKK5,
MGD2, AT4G23420, VIN3, AT3G09505, AT3G50650, GLR2.9, AT1G18340, ROC1, AT4G38790, AT3G33154, AT4G06571, AT2G17064, WAKL2, AT1G08750, AT3G24790, AT5G49760, iPGAM2, AT4G16050, smB, VGDH2, AT1G10340, AT3G47590, AT2G41830, AT3G13480, AT1G31720,
AT5G59260, CAL, AT3G07150, AT4G17580, AT2G34950, HUB2, ABF4, AT1G34545, AT3G19200, AT5G05060, DCP5-L, AT2G14520, AT1G26680, RFC2, AT5G12110, AT4G08330, AT5G06590, FAR6, AT2G37780, LOS1, PA200, PSEUDOSRKA, AT3G10930, OBE1, AT5G09876,
AT3G27540, AT1G70750, AT1G48780, AT1G19968, PLA-I{beta]2, AT1G79030, SMZ, AT1G18420, PP2-B14, AT1G53110, WRKY4, AT3G59240, AT2G07042, MYB42, AT1G74870, AT4G37705, AT3G42722, PRE1, CYP96A4, AT5G46720, UGT74D1, AT4G34150, AT4G15990, AT5G35076, AT3G13403,
AT3G22430, CYP705A28, AT1G28680, AT4G14970, AT4G33820, AT5G40090, AT1G60120, AT4G10140, AT1G67865, SRP3, AT1G48490, CYP705A1, GRF3, TAF14, TMN7, HMGB5, AT5G13240, AT3G62840, AT5G44400, MES14, RBOH F, GTR1, AT1G54905, HSFB2A, AT5G48780,
AT2G43210, NTMC2T6.1, APRL5, CYP71B21, AT3G22350, AT4G16855, AT4G36550, NPSN12, ARF3, WRKY19, AT5G03377, AT3G27150, AS2, PDIL1-4, AT3G53490, RIC10, AT1G48430, AT5G06980, AT3G10185, AT4G33550, AT1G75640, AT3G42806, AT2G41060, AT1G09620, TBL21,
AT3G44370, PYK10, TAP46, AT1G17450, AT2G05786, sks10, CRA1, AT2G44420, ABCG4, NUDT20, AT4G03880, EMB3012, TBL10, AT3G28480, AT5G05180, AT1G01920, CYP705A20, INH3, ACLA-2, AT5G30428, AT2G47540, AT2G20780, EXPA15, AT1G06137, MKP1,
4CL3, AT1G71250, AT1G23037, CRF5, CRK5, AT1G42580, AT3G48180, AT1G09575, AT5G04780, XID, AT3G22540, AT1G69730, AT1G07940, PAB3, AT1G12440, GID1C, AT5G06260, PERK5, ACDO1, YUC9, AT3G11810, AT2G15815, AT1G51645, AT5G47818, AT1G58130,
AT5G16280, AT1G13050, MLO6, CYCP3;2, MIR842, AT5G41550, ECIP1, AT1G74990, AT3G09000, AT4G25170, AT5G14530, ACS6, AT4G22170, BPC2, AT5G50190, AT3G23760, AT1G06002, RAP2.6, MC6, EPC1, PYRD, CYP71A13, AT2G21340, AT4G14149, G3Pp3,
AT1G69030, AT5G22520, AT4G09770, AT1G79915, AT1G13670, PP2-A13, AT1G74450, AT4G01110, AT4G09420, WEB1, AT2G37195, AT1G17145, AT4G27190, AT1G72270, GBF3, PUB8, CLT2, AT4G28310, AT5G32702, AT2G43480, GLUR2, AT1G61360, ACR11, AT4G16155, AT2G36695,
ZIP11, CPK23, NUC-L1, CYCB2;2, AT1G61667, RABC2A, AT4G12115, TRM27, AT5G57750, ABCC5, AT1G79980, 4CL1, AT2G07704, AT4G18570, RL1, AT3G51890, AT5G05720, AT3G44790, AT2G23945, ATNTH1, SMAP1, RLP43, AT4G16980, AT4G39860, RHS8,
AT3G06130, AT2G39518, AT3G62260, PBS3, AT3G29725, AT1G21930, AT3G54760, SNRK2.2, AT5G18990, AT2G20298, AT2G47360, AT1G63100, AT4G34500, AT2G20420, AT3G03405, PRA8, AT3G05340, NP3, CHX26, AT2G24170, ARF11, AT2G21530, AT3G25400, SHM3, ACS8,
AT4G39560, AT5G26220, MOR1, AT4G06599, NADK2, CCC1, AT5G10800, EGY2, NTT1, EHD2, PMAT2, AT1G33020, OPCL1, RABA6a, AT4G22520, AT1G77820, AT5G49580, AT1G41790, AT5G16453, JAZ1, AT1G15840, AT2G24615, AT3G62110, CBP60G, CYP93D1,
AT5G54700, AT3G50130, AT1G55260, AT5G07380, AT5G59945, KCO3, AT3G08762, AT1G09370, SCRL21, AT2G45530, AT3G58420, AT5G57625, AT5G52880, MES6, BRH1, AT2G30060, AT3G44212, AT4G28030, ORC1B, AT1G55265, AT3G59470, ENGase85B, TOPP8, TRX-M4, BGLU33,
AT1G50110, MPK4, SULTR1;2, AT5G55060, DD18, AT5G58412, AT5G65340, CuAO1, WRKY14, CRR6, AT1G22200, AT5G61660, AT3G52700, AT5G48960, AGL79, XYP2, AT5G18490, AT2G33550, AT3G03570, ZYP1a, EDL2, CYP76C2, AT5G58000, AT2G07230, AT1G17970,
CB5LP, ELF4, GLR2.2, AT3G55677, AT5G46840, AT3G27340, AT3G60210, FLR1, AT3G43654, AT5G43230, AT3G48760, AT5G37050, WRKY72, AT5G35370, AT3G27390, AT5G40920, AT2G23060, ATGSTF13, AT4G19520, AT2G25625, AT2G25950, RFO1, AT4G28290, AT3G43250, TOM22-V,
PE11, UMAMIT24, AT5G59990, AT4G14330, AT2G21430, HMA3, AT3G22870, AT1G31175, iqd21, AT3G15604, AT1G10310, SMC3, MIR393a, MIR402, AT2G19385, AT3G04540, PATL2, GSTU5, AT5G23700, WRKY12, AT2G04852, AT3G57820, AT5G55460, AT2G14850, AT3G54970,
AT1G70782, AT4G02480, AT5G43960, LCR37, AT3G24450, SYP71, AT5G47250, MYB68, CPK6, AT3G17920, AT2G11600, APL, AT2G18010, AT5G06970, AT4G02420, AT5G64735, AT1G03650, AT1G65710, AT5G20200, AT1G64760, AT3G02630, AKN2, AGL91, AT3G50380, AT5G13260,
ABCC11, SR34, SEH, CSA1, AT5G05570, RR19, AT5G16990, AT1G55615, AT5G41540, KNAT2, GTE7, AT1G55700, AT4G32480, AT2G30740, HVA22A, MEF14, AT1G60160, AT2G41710, AT5G50805, ENGase85A, AT4G17565, NIP5;1, AT5G05710, AT4G26940, AT4G22840,
AT3G05220, THE1, AT5G43710, AT5G42320, AT3G03070, AT3G16560, DUF9, AT2G07635, HUA2, AT1G72100, AT5G55055, AT1G76920, AT4G31980, AT1G50380, AT2G20740, SPA3, XIG, AT5G01660, AT4G18501, AT2G19980, AT3G49640, TRX3, AT5G45760, AT5G64640, AT4G20210,
AT2G36470, MYB26, AT2G25697, NPC5, AT2G13900, AT4G08450, RCI3, AT1G16210, MAPR3, AT2G12462, EDD1, AT2G21820, KEA4, AT5G09700, AT1G31110, AT1G07480, AT5G59650, AT3G44093, AT5G07322, AT3G54000, ABF2, AT1G52670, MK, GLIP1, SPA2

Transcription factor: WRKY75 (AT5G13080)
